Organism: Drosophila melanogaster
Source: FlyEnrichr library GO Biological Process GeneRIF
Set type: genes linked to the term through PubMed papers that mention both

Genes (12):
nub, Ubx, 192347, Actbeta, Dad, Trl, Xbp1, Ire1, fkh, Pink1, dpp, FoxL1

Gene set: digestive tract morphogenesis (GO:0048546)
